structural constituent of chromatin
Drosophila melanogaster, Gene Ontology annotations

The action of a molecule that contributes to the structural integrity of chromatin.

Identifier: GO:0030527
Parent terms: is a structural molecule activity
Aspect: molecular function
Evidence codes: IBA biological aspect of ancestor; IDA direct assay; IEA electronic annotation; IGI genetic interaction; NAS non-traceable author statement

Genes annotated directly (3):
- His3.3B (Histone H3.3B): enables, NAS PMID:1748304; IGI with His3.3A PMID:19781938; IEA; IBA
- His3.3A (Histone H3.3A): enables, IGI with His3.3B PMID:19781938; IEA; IBA
- BigH1 (Histone H1 variant BigH1): enables, IDA PMID:24055651

Genes annotated directly: enables, IEA; IBA (91):
cid, His2A:CG31618, His2A:CG33808, His2A:CG33814, His2A:CG33817, His2A:CG33820, His2A:CG33823, His2A:CG33826, His2A:CG33829, His2A:CG33832, His2A:CG33835, His2A:CG33838, His2A:CG33841, His2A:CG33844, His2A:CG33847, His2A:CG33850, His2A:CG33853, His2A:CG33856, His2A:CG33859, His2A:CG33862, His2A:CG33865, His2Av, His2B:CG17949, His2B:CG33868, His2B:CG33870,
His2B:CG33872, His2B:CG33874, His2B:CG33876, His2B:CG33878, His2B:CG33880, His2B:CG33882, His2B:CG33884, His2B:CG33886, His2B:CG33888, His2B:CG33890, His2B:CG33892, His2B:CG33894, His2B:CG33896, His2B:CG33898, His2B:CG33900, His2B:CG33902, His2B:CG33904, His2B:CG33906, His2B:CG33908, His2B:CG33910, His3:CG31613, His3:CG33803, His3:CG33806, His3:CG33809, His3:CG33812,
His3:CG33815, His3:CG33818, His3:CG33821, His3:CG33824, His3:CG33827, His3:CG33830, His3:CG33833, His3:CG33836, His3:CG33839, His3:CG33842, His3:CG33845, His3:CG33848, His3:CG33851, His3:CG33854, His3:CG33857, His3:CG33860, His3:CG33863, His3:CG33866, His4:CG31611, His4:CG33869, His4:CG33871, His4:CG33873, His4:CG33875, His4:CG33877, His4:CG33879,
His4:CG33881, His4:CG33883, His4:CG33885, His4:CG33887, His4:CG33889, His4:CG33891, His4:CG33893, His4:CG33895, His4:CG33897, His4:CG33899, His4:CG33901, His4:CG33903, His4:CG33905, His4:CG33907, His4:CG33909, His4r

Genes annotated directly: enables, IEA (23):
His1:CG31617, His1:CG33801, His1:CG33804, His1:CG33807, His1:CG33810, His1:CG33813, His1:CG33816, His1:CG33819, His1:CG33822, His1:CG33825, His1:CG33828, His1:CG33831, His1:CG33834, His1:CG33837, His1:CG33840, His1:CG33843, His1:CG33846, His1:CG33849, His1:CG33852, His1:CG33855, His1:CG33858, His1:CG33861, His1:CG33864
